# CA13_186, allen brain

Organism: Homo sapiens
Source: Human Reference Atlas ASCT+B tables
Organ: allen brain
References: Siletti, Kimberly et al. 2022. "Transcriptomic diversity of cell types across the adult human brain." bioRxiv. https://doi.org/10.1101/2022.10.12.511898; https://doi.org/10.1101/2022.10.12.511898

Gene markers (2):
- NTS (neurotensin)
- RP11-369E15.3

Located in: hippocampal gyrus (formation)
